# regulation of cellular respiration (GO:0043457)

Organism: Mus musculus
Source: miEAA, GO Annotations indirect mature

microRNAs (19):
- mmu-miR-467g
- mmu-miR-466e-3p
- mmu-let-7b-5p
- mmu-miR-150-5p
- mmu-miR-362-5p
- mmu-miR-27a-5p
- mmu-miR-324-3p
- mmu-miR-466p-3p
- mmu-miR-466c-3p
- mmu-miR-467f
- mmu-miR-466f-3p
- mmu-miR-129-5p
- mmu-miR-466d-3p
- mmu-miR-133a-3p
- mmu-miR-669f-3p
- mmu-miR-466a-3p
- mmu-miR-1b-5p
- mmu-miR-466b-3p
- mmu-miR-297b-3p
